TERT messenger RNA (TERT mRNA)
Therapeutic Target Database, successful target

Gene: TERT
Synonyms: Telomerase-associated protein 2 (mRNA); Telomerase catalytic subunit (mRNA); TRT (mRNA); TP2 (mRNA); TCS1 (mRNA); HEST2 (mRNA); EST2 (mRNA)
Class: mRNA target
EC number: EC 2.7.7.49
Function: Active in progenitor and cancer cells. Inactive, or very low activity, in normal somatic cells. Catalytic component of the teleromerase holoenzyme complex whose main activity is the elongation of telomeres by acting as a reverse transcriptase that adds simple sequence repeats to chromosome ends by copying a template sequence within the RNA component of the enzyme. Catalyzes the RNA-dependent extension of 3'-chromosomal termini with the 6-nucleotide telomeric repeat unit, 5'-TTAGGG-3'. The catalytic cycle involves primer binding, primer extension and release of product once the template boundary has been reached or nascent product translocation followed by further extension. More active on substrates containing 2 or 3 telomeric repeats. Telomerase activity is regulated by a number of factors including telomerase complex-associated proteins, chaperones and polypeptide modifiers. Modulates Wnt signaling. Plays important roles in aging and antiapoptosis. Telomerase is a ribonucleoprotein enzyme essential for the replication of chromosome termini in most eukaryotes.

Drugs by highest clinical status
Approved: Doxorubicin; Fluorouracil
Investigative: 2,7-Bis(acetamido)anthraquinone (inhibitor); 2,7-Bis(cyclohexanecarbonamido)anthraquinone (inhibitor); 2,7-Bis[2-(isopropylamino)acetamido]anthraquinone (inhibitor); NSC-745884 (inhibitor); 2,7-Bis[3-(piperidino)propionamido]anthraquinone (inhibitor); 2,7-Bis(cyclopropanecarbonamido)anthraquinone (inhibitor); 2,7-Bis(phenylacetamido)anthraquinone (inhibitor); NSC-745887 (inhibitor); 2,7-Bis[2-(butylamino)acetamido]anthraquinone (inhibitor); 2-Methyl-1(3)H-anthrasimidazole-6,11-dione (inhibitor); 2,7-Bis[3-(pyrrolidino)propionamido]anthraquinone (inhibitor); 2,3-Dimethylnaphtho[2,3-f]quinoxaline-7,12-dione (inhibitor); 2,7-Bis[3-(ethylamino)propionamido]anthraquinone (inhibitor); NSC-745798 (inhibitor); 2,7-Bis(3-chloropropionamido)anthraquinone (inhibitor); 2,7-Bis[2-(piperazino)acetamido]anthraquinone (inhibitor); 2,7-Bis[3-(butylamino)propionamido]anthraquinone (inhibitor); 2,7-Bis[3-(propylamino)propionamido]anthraquinone (inhibitor); 2,7-Dinitroantraquinone (inhibitor); LIVIDOMYCIN A (inhibitor); 2,7-Bis(chloroacetamido)anthraquinone (inhibitor); Cantide + Cisplatin; NSC-745886 (inhibitor); AURASPERONE A (inhibitor); NSC-745794 (inhibitor); 2,7-Bis[2-(piperidino)acetamido]anthraquinone (inhibitor); 2,7-Bis[3-(piperazino)propionamido]anthraquinone (inhibitor); 2,7-Bis[2-(isobutylamino)acetamido]anthraquinone (inhibitor); 2,7-Bis(propionamido)anthraquinone (inhibitor); HOE-33258 (inhibitor); 2-Butyl-1(3)H-anthra[1,2-d]imidazole-6,11-dione (inhibitor); 2,7-Bis(4-chlorobutyramido)anthraquinone (inhibitor); 2,7-Bis[2-(diethylamino)acetamido]anthraquinone (inhibitor); 2,7-diaminoanthraquinone (inhibitor); NSC-745888 (inhibitor); NSC-745885 (inhibitor); 2,7-Bis[2-(pyrrolidino)acetamido]anthraquinone (inhibitor); 2-Heptyl-1(3)H-anthra[1,2-d]imidazole-6,11-dione (inhibitor); 2,7-Bis(phenylpropionamido)anthraquinone (inhibitor); NSC-745799 (inhibitor); NSC-745796 (inhibitor); NSC-745795 (inhibitor); NSC-745797 (inhibitor); 2,7-Bis(benzoamido)anthraquinone (inhibitor); NSC-745883 (inhibitor); 2,7-Bis(cyclopentanecarbonamido)anthraquinone (inhibitor); 2,7-Bis[2-(dimethylamino)acetamido]anthraquinone (inhibitor); 2,7-Bis(butyramido)anthraquinone (inhibitor); 7,8,3',4'-tetrahydroxyflavone (inhibitor); 1,3-bis(3,4-dihydroxyphenyl)prop-2-en-1-one (inhibitor); 2,7-Bis[2-(ethylamino)acetamido]anthraquinone (inhibitor); 2,7-Bis[2-(propylamino)acetamido]anthraquinone (inhibitor)
